# plague

Organism: Xenopus tropicalis
Source: Alliance of Genome Resources disease annotations
Evidence codes: IEA electronic annotation

A primary bacterial infectious disease that results in infection, located in lymph node, located in vasculature or located in lungs, has material basis in Yersinia pestis, which is transmitted by oriental rat flea (Xenopsylla cheopis) infected by feeding on rodents and other mammals, transmitted by air, transmitted by direct contact or transmitted by ingestion of contaminated undercooked food.

Associated genes (1):
- ccr2 (chemokine (C-C motif) receptor 2): implicated via orthology, IEA based on Ccr5 (Rno)

Identifier: DOID:3482
Synonyms: Black Plague; black plagues; Meningeal Plague; Meningeal Plagues; Pulmonic Plague; pulmonic plagues
Parent terms: is a primary bacterial infectious disease; is a Yersinia Infections
